GO0048156 tau protein binding
Mus musculus, miEAA, miRWalk GO mature

microRNAs (6):
- mmu-miR-324-3p
- mmu-miR-124-3p
- mmu-miR-758-3p
- mmu-miR-362-5p
- mmu-miR-15a-5p
- mmu-miR-199b-3p
